Organism: Candida albicans SC5314
Source: Gene Ontology annotations
Aspect: cellular component
Evidence codes: IBA biological aspect of ancestor; IEA electronic annotation; ISO sequence orthology

Genes annotated directly (4):
- BUD31 (U2 snRNP complex subunit): part of, IEA; IBA
- C4_06180C_A: part of, ISO PMID:17956975
- CAALFM_C404930CA: part of, IEA; IBA
- CAALFM_C501930WA (SF3a splicing factor complex subunit): part of, IEA; IBA

Genes annotated directly: part of, IEA (17):
CAALFM_C108890CA CAALFM_C202300WA CAALFM_C111280WA CAALFM_C503110CA CAALFM_C300100WA ISY1 SMB1 PRP8 PRP19 PRP18 SMD3 CAALFM_C112630CA CAALFM_C210810WA SME1 PRP45 SMD2 SMX2

Genes annotated directly: part of, IBA (10):
CAALFM_C104990CA TRY2 LEA1 SLU7 CAALFM_C500920WA CAALFM_C305150WA CAALFM_C301560WA CEF1 CAALFM_CR02590CA BRR2

Further genes annotated to more specific terms (40):
HSP60, CAALFM_CR10060WA, SNP1, CAALFM_C603910CA, LSM7, CAALFM_C206790WA, FGR16, PRP11, SNU114, SMD1, SNP3, CAALFM_C103370WA, CAALFM_C112750CA, CAALFM_C112670CA, CAALFM_C300500CA, CWC22, PRP40, EXM2, CAALFM_C304230WA, PRP42, CAALFM_C102900CA, CAALFM_C401280CA, CAALFM_C200280CA, FAL1, CAALFM_C104120CA,
CAALFM_C206650CA, CAALFM_C111300CA, YSF3, CAALFM_C502810WA, MUD2, SMX4, CAALFM_C105220CA, CAALFM_C303330CA, PRP22, SNU13, CAALFM_C403150WA, PRP39, CR_03190C_A, SYF1, CAALFM_C102090CA

GO term: spliceosomal complex
Any of a series of ribonucleoprotein complexes that contain snRNA(s) and small nuclear ribonucleoproteins (snRNPs), and are formed sequentially during the spliceosomal splicing of one or more substrate RNAs, and which also contain the RNA substrate(s) from the initial target RNAs of splicing, the splicing intermediate RNA(s), to the final RNA products. During cis-splicing, the initial target RNA is a single, contiguous RNA transcript, whether mRNA, snoRNA, etc., and the released products are a spliced RNA and an excised intron, generally as a lariat structure. During trans-splicing, there are two initial substrate RNAs, the spliced leader RNA and a pre-mRNA.
Identifier: GO:0005681
Synonyms: spliceosome complex
Parent terms: is a nuclear protein-containing complex; is a ribonucleoprotein complex
Child terms with annotated genes: U2-type spliceosomal complex (31); prespliceosome (13); precatalytic spliceosome (18); catalytic step 1 spliceosome (4); catalytic step 2 spliceosome (32); post-mRNA release spliceosomal complex (17); post-spliceosomal complex (2)
